microRNA set: Kat2b
Species: Rattus norvegicus
Database: miEAA, miRTarBase mature

microRNAs (1):
- rno-miR-25-3p
